GO term: hedgehog family protein binding
Species: Mus musculus
Database: Gene Ontology annotations
Description: Binding to a member of the hedgehog protein family, signaling proteins involved in development.
Identifier: GO:0097108
Parent terms: is a protein binding
Aspect: molecular function
Evidence codes: IBA biological aspect of ancestor; IEA electronic annotation; IPI physical interaction; ISO sequence orthology

Genes annotated directly (4):
- Scube2 (signal peptide, CUB domain, EGF-like 2): enables, IPI with Ihh (has input Ihh) PMID:25639508
- Ptch2 (patched 2): enables, IBA; IEA; ISO
- Ptch1 (patched 1): enables, IBA; IEA; ISO
- Hhip (Hedgehog-interacting protein): enables, IEA; ISO
